Organism: Xenopus tropicalis
Source: Gene Ontology annotations
Aspect: biological process
Evidence codes: IBA biological aspect of ancestor

Genes annotated directly: involved in, IBA (8):
- pla2g4f (phospholipase A2 group IVF)
- pla2g4d (phospholipase A2 group IVD)
- pla2g4a (phospholipase A2 group IVA)
- smpd4 (sphingomyelin phosphodiesterase 4)
- gdpd1 (glycerophosphodiester phosphodiesterase domain containing 1)
- jmjd7-pla2g4b (JMJD7-PLA2G4B readthrough)
- gdpd3 (glycerophosphodiester phosphodiesterase domain containing 3)
- gpcpd1 (glycerophosphocholine phosphodiesterase 1)

Further genes annotated to more specific terms (4):
- abhd12 (abhydrolase domain containing 12)
- abhd12b (abhydrolase domain containing 12B)
- abhd16a (abhydrolase domain containing 16A)
- enpp2 (ectonucleotide pyrophosphatase/phosphodiesterase 2)

GO term: glycerophospholipid catabolic process
The chemical reactions and pathways resulting in the breakdown of glycerophospholipids, any derivative of glycerophosphate that contains at least one O-acyl, O-alkyl, or O-alkenyl group attached to the glycerol residue.
Identifier: GO:0046475
Synonyms: glycerophospholipid breakdown; glycerophospholipid catabolism; glycerophospholipid degradation; phosphoglyceride catabolic process; phosphoglyceride catabolism
Parent terms: is a glycerophospholipid metabolic process; is a phospholipid catabolic process; is a glycerolipid catabolic process
Child terms with annotated genes: phosphatidylserine catabolic process (3); phosphatidylcholine catabolic process (1)
